# TETRADECYLTHIOACETIC ACID

Organism: Homo sapiens
Source: DGIdb

Targets (8):
- CBX1 (chromobox 1): DTC
- KAT2A (lysine acetyltransferase 2A): DTC
- MPHOSPH8 (M-phase phosphoprotein 8): DTC
- PIN1 (peptidylprolyl cis/trans isomerase, NIMA-interacting 1): DTC
- PPARA (peroxisome proliferator activated receptor alpha): DTC
- PPARD (peroxisome proliferator activated receptor delta): DTC
- PPARG (peroxisome proliferator activated receptor gamma): DTC
- USP1 (ubiquitin specific peptidase 1): DTC
